Organism: Mus musculus
Source: ChIP-Atlas target genes
Method: ChIP-seq peaks within 5 kb of the transcription start site, averaged over public experiments; at most 1,000 genes are listed

Genes ranked by mean peak score (674):
Tcstv3, Brox, Aida, Or6c213, Cldn34d, Kpna1, Abhd6, Tcte3, Dynlt2a2, Dynlt2a3, Ermard, Ermardl1, Nup133, Ermardl2, Il31ra, Wwox, Rnf166, Ctu2, Sspn, Nup153, Gpam, Noc4l, Ddx51, Rlf, Dchs2,
Csf2ra, Mecr, Zfp981, Rpl9, Lias, Chmp1b, Esr1, Psmb2, Oasl1, Rrp1b, Hsf2bp, Morf4l1, Nelfa, Thumpd1, Sphk2, Rpl18, Sack1e, Ubr4, Tysnd1, Ppil4, Guf1, Tubgcp6, Pinx1, Ube4a, Abcf2,
Brd10, Thoc1, Taf9, Rad17, Ak6, Skic8, Slc35e1, Nup214, Sptlc1, Zfpl1, Catsperh, Gtf2h3, Eif2b1, Cdca5, Zfp958, Esyt2, Lonp1, Catsperd, Agmat, Unkl, Percc1, BC003965, H1f7, Tas2r131, Eprs1,
Pop4, Emc7, Ghitm, Chlsn, Aqr, Alg14, Zdhhc3, Exosc7, Rrp1, Timm44, Fancd2, Emc3, Med6, Mapkapk5, Ahcyl1, Slc35f5, Tbl3, Erlin2, Anapc10, Abce1, Ranbp2, Ogn, Slc25a16, Nfx1, Crebzf,
Tmem39a, Pfas, Ulbp1, Mbip, Haus5, Tbrg4, Med9, Cdkn1a, Pdcl, Cops8, Cnot1, Adar, Ndufa10, Naa20, Fbxw7, Dnajc30, Bud23, Sart3, Iscu, Elp1, Abitram, Rrm1, Zar1l, Brca2, Crygn,
Fdxacb1, Cfap68, Trap1, Smndc1, Magoh, Ssna1, Anapc2, Muc13, Ifna13, Serf1, Bdp1, Tbck, Aimp1, Secisbp2, Srrd, Hps4, Rpl23, Serac1, Man1b1, Gtf2h5, Acad9, Cd320, Rnf139, Mrpl4, Asmt,
Alkbh3, Zfp143, Ssu72, Kif2c, Gsc2, Ess2, Pabir1, Clptm1l, Mrpl2, Klc4, Cul7, Nolc1, Bloc1s5, Lypd11, Wdr74, Csrnp2, Tex54, Klhdc4, Zgrf1, Ptpn11, Larp7, Mterf1b, Cmtr1, Pacrgl, Rbm42,
Gtpbp10, Phf7, Bap1, Snrpc, Prkrip1, Mfn2, Zcrb1, Wdr4, Pphln1, Whr1, Dxo, Coq2, Cdadc1, Zfand2a, Magohb, Ccdc124, Med27, Plaa, Megf11, Bfsp2, Lmbr1, Rprd1a, Rpp14, Htd2, Cwc25,
Cbr3, Zbtb17, Tmem147, Gan, Aasdh, Or8b49, Zfp729a, Atg7, Kptn, Cactin, H2-T11-ps, Supv3l1, Usp20, BC005624, Rtf2, Tpr, Odr4, Nipa2, Ndufb5, Mrpl47, Rpl24, Fbxl18, Zfp661, Mrps5, Esco2,
Ccdc25, Tent5c, Gle1, Nsmce3, Ythdc2, Trnt1, Ttll5, Senp2, Erg28, Hint3, Med20, Gm20517, Bysl, Caap1, Zfp809, Zc3h3, Mterf1a, Ccdc17, Asb12, Atxn1l, Ptgdr2, Zranb1, Ncbp2, Ncbp2as2, Yy2,
Nphp1, Mtln, Xpnpep3, St13, Ap2m1, Srpra, Foxred1, Triap1, Gatc, Wdr45b, Mrm3, Glod4, Rpusd2, Cmss1, Xab2, Polr1f, Scfd2, Pet100, Pcp2, Fip1l1, Wdhd1, Socs4, Uqcrfs1, Aopep, Twf1,
Pnliprp2, Dyrk3, Sap30bp, Recql5, Gtse1, Utp15, Ankra2, Trmt5, Slc38a6, Rap2b, Taf11, Anks1, Slc38a11, Mrpl12, Catsperg1, Arhgef28, Pef1, Gm11100, Ift52, Ranbp6, Ndufb6, Hat1, Bbc3, Brms1, B4gat1,
Atrip, Mrps17, Ly6e, Zzef1, Ss18l2, Cyb5d2, Ccr4, Rffl, Wdr53, Vpreb1a, Top3b, Rnf141, Igll1, Fbxo45, Rmdn3, Pelp1, Bod1, Or8g50, Mettl25b, Kif15, Isg20l2, Dus4l, Coq7, Cog5, Bax,
1110059G10Rik, Washc5, Nsmce2, Ap1g1, Zmat3, Tyw2, Ppp4r3a, Dhx40, Pex12, Ap2b1, Tmem43, Rps27l, Pigg, Ormdl3, Chchd4, Rap2a, Ddx49, Cope, Recql4, Lrrc14, Rfc1, Phlda3, Purb, Phf20l1, Gphr,
Vps72, Sde2, Pip5k1a, Cdk11b, Tfpt, Rps19, Prpf31, Smpd4, Zc3h11a, Zbed6, Rab8b, Fbxw2, Nat10, Ubap2, Ddx27, Aadacl2fm1, Tgfbrap1, AI597479, Ankle2, Polr3f, Otud6b, Nufip1, Mfn1, Gpalpp1, Dzank1,
Ppig, Fam187a, Eftud2, Dnaaf19, Trmt44, Rce1, Psrc1, Or55b3, Btbd8, Zfyve27, Cenpm, Vmn2r102, Nudt15, Mbd3l1, Atp9b, Tsn, Aptx, Trmt2a, Ranbp1, Nudt19, Rbm22, Tyw1, Sbds, Acot1, Trmt61a,
Tbccd1, Rbm8a, Naa40, Dnajb11, Ctcf, Ap5s1, Stap2, Mpnd, Exosc9, Dimt1, Hps5, Gtf2h1, Kxd1, Fkbp8, Tmprss12, Pskh1, Rbm18, Mrrf, Trmt10a, Mttp, Fahd2a, Dcaf1, Pak1ip1, Abt1, Skic2,
Nelfe, Mettl1, Eef1akmt3, Znhit2, Mrpl49, Mdn1, Fau, Nmnat1, Lzic, Odf2l, Dhrs7, Pom121, Vmn1r88, Smu1, Rnf113a2, Zfp873, Pdcd7, Mettl4, Syne3, Scn8a, Mrpl55, Slc71a2, C1d, Ankrd17, Zfp367,
Mzt2, Ipo11, Tmem125, Cbr4, Ces5a, Rnps1, Klhl7, Cwf19l1, Tmem203, Spag9, Ndor1, Wfdc3, Lrrc57, Haus2, Dnttip1, Atg16l1, Zfp598, Nubpl, Ncaph2, Lmf2, Gk5, Ccnf, Rft1, C87436, Zc3h13,
Tek, Trub1, Nop9, Lasp1, Kctd20, Dhrs1, Znhit1, Plod3, Zfp61, Zfp750, Or51f1e, Eda2r, Nras, Gosr2, Zc3h18, Vps37a, Sbno2, Cnot7, Ccng1, Tomm6, Bloc1s4, Sfi1, Nup42, Dcaf5, Rnaseh1,
Gar1, Nbr1, Brca1, Ldah, Dnajb12, Senp5, Map3k7, Guk1, Zfp65, Pwp1, Orc5, Endov, Elp5, Ctdnep1, Apmap, Ndufv1, Tmem237, Oxnad1, Dph3, Vmn2r4, Traf4, Kif7, Trim50, Mul1, Tapt1,
Setd3, Ift172, Fndc4, Clasp2, Ccnk, Tpd52l2, Abhd16b, Tmem183a, Wiz, U2af1, Prkacb, Mettl25, Ccdc59, Bet1, Stk16, Slc35b1, Glb1l, Zfp738, Slc25a53, Gid4, Cep78, Ddx19b, Capzb, Trir, Get3,
Ccna2, Trak2, Rbm15, Pik3c3, Mtr, Aebp2, Ulk1, Tbp, Sncg, Slc12a7, Psmb1, Mmrn2, Ckap2, Ppwd1, Fndc10, Cenpk, Cct4, Slc22a14, Wdr70, Qtrt2, Ccdc191, Aen, Acox3, Unc50, Tnfsf13,
Senp3, Mdm4, Coa5, Cd81, Bcl2l2, Snapc5, Izumo2, Atg5, Arhgef7, Psmg4, Zfp995, Psme3, Spaca9, Smarcad1, Sac3d1, Lsm2, Ak8, Cenpw, Ascc3, Zfp653, Zbtb32, Mmut, Kmt2b, Duxf4, Cenpq,
Xrn1, Phf5a, Ido2, Aco2, Spsb3, Rfc4, Nubp2, Nek1, Scarb2, Plk2, Cox18, Ppp1r12c, Tpp2, Nubp1, Ficd, Trp53inp1, Wdr27, Nup155, 1600012H06Rik, Usp14, Htatsf1, Dus2, Ddx28, Afg1l, Thoc3,
Pcid2, Nudcd2, Hmmr, Cul4a, Sil1, Vps18, Sp1, Hacd2, Ak1, Gbgt1, Mettl27, Ier3ip1, Epha2, Eng, Ccdc86, Prcp, Ddias, 9530068E07Rik, Col18a1, Yy1, Proser1, Nhlrc3, Rab37, Klhl42, Susd6,
Ppp2r2d, Mettl14, Mapk1ip1, Mx1, Faf1, Trak1, Ddx52, Fam162a, Mix23, Prss38, Zfp457, Rdm1, Ice2, Dglucy, Edc4, Xrcc2, Svop, Gtf3c2, Polr1has, Polr1h, Idh3b, Tti1, Rprd1b, Laptm4a

Factor: Sap18 (Sin3A-associated polypeptide 18)
